# Ethidium CTD 00005931

Organism: Homo sapiens
Source: Enrichr library DSigDB
Set type: genes related to a drug: targets, kinase assay hits, perturbation signatures and literature links
Resource: http://tanlab.ucdenver.edu/DSigDB/DSigDBv1.0/

Genes (25):
TDP1 MT-CO2 CCNE2 P2RX7 CCND1 GAPDH POLK BCL2 POLI MT-ND4 MT-CYB CD59 EHMT2 MAPT THRB RECQL CCNE1 GNAI1 FEN1 RGS12 MT-ND1 VDR MT-CO1 TFAM NRF1
